# Citrullinuria

Organism: Homo sapiens
Source: Human Phenotype Ontology gene annotations

The amount of citrulline in the urine, when normalized for urine concentration, is above the upper limit of normal.

Genes with this phenotype in their diseases (1):
- AASS (aminoadipate-semialdehyde synthase): Saccharopinuria (ORPHA:3124, occasional)

Identifier: HP:0032397
Synonyms: Citrulline high in urine
Parent terms: is a Increased urinary non-proteinogenic amino acid level
